glutathione synthase activity
Candida albicans SC5314, Gene Ontology annotations

Catalysis of the reaction: L-gamma-glutamyl-L-cysteine + ATP + glycine = ADP + glutathione + 2 H+ + phosphate.

Identifier: GO:0004363
Parent terms: is a acid-amino acid ligase activity; is a non-ribosomal peptide synthetase activity
Aspect: molecular function
Evidence codes: IBA biological aspect of ancestor; NAS non-traceable author statement

Genes annotated directly (1):
- GSH2 (glutathione synthase): enables, NAS PMID:15387822; IBA
